# SDC1

Organism: Homo sapiens
Source: Harmonizome dataset Pathway Commons Protein-Protein Interactions
Set type: interacting protein
Association: protein-protein associations from low-throughput or high-throughput protein-protein interaction data
Measurement: association by data aggregation

syndecan 1. The protein encoded by this gene is a transmembrane (type I) heparan sulfate proteoglycan and is a member of the syndecan proteoglycan family. The syndecans mediate cell binding, cell signaling, and cytoskeletal organization and syndecan receptors are required for internalization of the HIV-1 tat protein. The syndecan-1 protein functions as an integral membrane protein and participates in cell proliferation, cell migration and cell-matrix interactions via its receptor for extracellular matrix proteins. Altered syndecan-1 expression has been detected in several different tumor types. While several transcript variants may exist for this gene, the full-length natures of only two have been described to date. These two represent the major variants of this gene and encode the same protein. [provided by RefSeq, Jul 2008] (NCBI Entrez Gene Database, 6382)

Genes (87):
- HRAS (HRas proto-oncogene, GTPase)
- UBC (ubiquitin C)
- APOA2 (apolipoprotein A2)
- GXYLT1 (glucoside xylosyltransferase 1)
- PIP5K1B (phosphatidylinositol-4-phosphate 5-kinase type 1 beta)
- RAC1 (Rac family small GTPase 1)
- RACK1 (receptor for activated C kinase 1)
- LRP12 (LDL receptor related protein 12)
- NDST2 (N-deacetylase and N-sulfotransferase 2)
- HS3ST3A1 (heparan sulfate-glucosamine 3-sulfotransferase 3A1)
- TGFB1 (transforming growth factor beta 1)
- PIK3CA (phosphatidylinositol-4,5-bisphosphate 3-kinase catalytic subunit alpha)
- PITPNA (phosphatidylinositol transfer protein alpha)
- HS3ST4 (heparan sulfate-glucosamine 3-sulfotransferase 4)
- CASP3 (caspase 3)
- APOE (apolipoprotein E)
- HS2ST1 (heparan sulfate 2-O-sulfotransferase 1)
- CCL5 (C-C motif chemokine ligand 5)
- HS6ST1 (heparan sulfate 6-O-sulfotransferase 1)
- HS3ST1 (heparan sulfate-glucosamine 3-sulfotransferase 1)
- PRKACA (protein kinase cAMP-activated catalytic subunit alpha)
- JUN (Jun proto-oncogene, AP-1 transcription factor subunit)
- PIP5K1A (phosphatidylinositol-4-phosphate 5-kinase type 1 alpha)
- RHOA (ras homolog family member A)
- B3GAT2 (beta-1,3-glucuronyltransferase 2)
- HPSE (heparanase)
- B3GALT6 (beta-1,3-galactosyltransferase 6)
- MDK (midkine)
- APOA1 (apolipoprotein A1)
- HGF (hepatocyte growth factor)
- HS3ST5 (heparan sulfate-glucosamine 3-sulfotransferase 5)
- LACRT (lacritin)
- ELANE (elastase, neutrophil expressed)
- PPIB (peptidylprolyl isomerase B)
- LRP1 (LDL receptor related protein 1)
- EXT2 (exostosin glycosyltransferase 2)
- SRC (SRC proto-oncogene, non-receptor tyrosine kinase)
- MAPK3 (mitogen-activated protein kinase 3)
- PIK3R1 (phosphoinositide-3-kinase regulatory subunit 1)
- B3GAT1 (beta-1,3-glucuronyltransferase 1)
- B4GALT7 (beta-1,4-galactosyltransferase 7)
- LRP8 (LDL receptor related protein 8)
- SDC2 (syndecan 2)
- AHCY (adenosylhomocysteinase)
- HS3ST6 (heparan sulfate-glucosamine 3-sulfotransferase 6)
- TIAM1 (TIAM Rac1 associated GEF 1)
- CD9 (CD9 molecule)
- IGFBP7 (insulin like growth factor binding protein 7)
- LRP2 (LDL receptor related protein 2)
- ZNF593 (zinc finger protein 593)
- MAPK8 (mitogen-activated protein kinase 8)
- SDC3 (syndecan 3)
- MMP7 (matrix metallopeptidase 7)
- CTSG (cathepsin G)
- FGF2 (fibroblast growth factor 2)
- APOC3 (apolipoprotein C3)
- PIP5K1C (phosphatidylinositol-4-phosphate 5-kinase type 1 gamma)
- APOC2 (apolipoprotein C2)
- SDCBP (syndecan binding protein)
- HPSE2 (heparanase 2 (inactive))
- STAT3 (signal transducer and activator of transcription 3)
- CDC42 (cell division cycle 42)
- EXT1 (exostosin glycosyltransferase 1)
- APOB (apolipoprotein B)
- PLCG1 (phospholipase C gamma 1)
- MMP1 (matrix metallopeptidase 1)
- B3GAT3 (beta-1,3-glucuronyltransferase 3)
- APOA4 (apolipoprotein A4)
- NDST1 (N-deacetylase and N-sulfotransferase 1)
- GLCE (glucuronic acid epimerase)
- MMP14 (matrix metallopeptidase 14)
- LRP10 (LDL receptor related protein 10)
- HS3ST2 (heparan sulfate-glucosamine 3-sulfotransferase 2)
- CASK (calcium/calmodulin dependent serine protein kinase)
- HS6ST2 (heparan sulfate 6-O-sulfotransferase 2)
- STAT1 (signal transducer and activator of transcription 1)
- NDST4 (N-deacetylase and N-sulfotransferase 4)
- FOS (Fos proto-oncogene, AP-1 transcription factor subunit)
- NDST3 (N-deacetylase and N-sulfotransferase 3)
- HS3ST3B1 (heparan sulfate-glucosamine 3-sulfotransferase 3B1)
- BAG3 (BAG cochaperone 3)
- HS6ST3 (heparan sulfate 6-O-sulfotransferase 3)
- PTN (pleiotrophin)
- APP (amyloid beta precursor protein)
- MMP9 (matrix metallopeptidase 9)
- HNF4A (hepatocyte nuclear factor 4 alpha)
- MAPK1 (mitogen-activated protein kinase 1)

Link: http://www.ncbi.nlm.nih.gov/gene/6382
